Gene set: FXR2
Species: Homo sapiens
Database: Enrichr library BioPlex 2017
Set type: proteins that physically interact with the named protein or belong to its complex
Resource: http://bioplex.hms.harvard.edu/

Genes (12):
NUP214, CSNK2A2, FXR1, RRP8, LGALS3BP, CSNK2A1, THUMPD3, P4HA3, BTBD1, MECP2, SNX1, FMR1
